Thyroid
Homo sapiens, Enrichr library Human Gene Atlas

Set type: genes expressed above or below average in a tissue or tissue sample
Resource: http://biogps.org/downloads/

Genes (388):
ABHD12, ABHD14B, ACAD8, ACADL, ACKR3, ACTA1, ACTN2, ACVR1, ADGRA3, ADSS1, AFAP1L2, AGA, AKAP1, AKT1S1, AKT2, ALDH9A1, AMIGO3, APPL1, ARMCX2, ARRDC1-AS1, ASAH1, ASMTL, ATF2, ATOH8, ATP1A1,
ATP6AP2, ATP9B, B3GNT9, BCAM, BCAP29, BCR, BHLHE41, BMP7, BMPR1A, BSPRY, C11orf52, C11orf71, C16orf89, C19orf44, CA3, CAAP1, CACNG6, CALCA, CALR, CAV2, CD164, CD24, CDC14B, CDC50B, CDC73,
CDH1, CHLSN, CHMP2B, CITED2, CLCC1, CLDN3, CLIC3, CLIP1, CLN5, CNKSR1, COG8, COL9A3, COQ4, CORO6, CPQ, CRABP1, CRELD2, CRYBG3, CSGALNACT1, CTDNEP1, CTSB, CYB5D2, DAP, DAPK2, DARS1,
DBP, DCAKD, DCTD, DEPTOR, DIO1, DIO2, DKFZP762M136, DMPK, DNASE2, DOT1L, DPP7, DQX1, DRC3, DUOX1, DUOX2, EBAG9, ECHDC2, ECRG4, EEF1AKMT3, EGR2, EID1, EMID1, ENPP1, ENTREP1, EP300,
EPCAM, EPHA3, ERLIN2, ESAM, EYA2, FAM13A, FAM234A, FBXW9, FCGBP, FGFRL1, FHL1, FLT1, FMC1, FNDC1, FOXE1, FRMD4B, FZD1, GAL3ST3, GALNT18, GATAD1, GINM1, GLT8D1, GNA11, GNPTG, GOLGA4,
GPAA1, GPRC5C, GPX3, GRIN2C, GSN, GSTT1, GTF2F1, GUSBP3, HES1, HHEX, HIBCH, HIRA, HLCS, HOOK2, HSP90B1, HSPA5, ID1, ID3, ID4, IFT140, IFT25, IGFBP7, IGFN1, IMPACT, INO80B,
INPP5J, IRS1, ISLR, ITM2B, ITSN2, IVD, IYD, JOSD2, KCNAB1, KCNJ16, KCNQ1, KCP, KCTD10, KDM4B, KDR, KIT, KLF9, KLHL41, KRIT1, KRT7, KTN1, LATS2, LAYN, LIPG, LMAN2,
LOC284361, LOC388886, LOC728498, LOC93343, LRP2, LRRC2, LTBP3, LTBP4, LYRM9, MAGT1, MAL2, MAN2B2, MAP4K3, MARCHF7, MATN2, MBD6, MBIP, MCFD2, MED16, METTL25B, MMP15, MPPED2, MRPL38, MSANTD2, MT1F,
MTARC2, MTCH1, MYO5C, MZF1, NALF2, NDUFA5, NIPSNAP2, NKX2-1, NR3C2, NRAP, NT5C2, NT5C3B, NUCB1, NUDT14, NUPR1, OBSL1, OGFOD3, PAIP1, PATZ1, PAX8, PBXIP1, PDE8B, PDIA3, PDIA4, PDIA6,
PEBP1, PELI3, PEX3, PEX7, PHF12, PHF3, PHKB, PHYHD1, PIK3C2A, PKHD1L1, PKN2, PKNOX1, PLPP3, PLS3, PLVAP, POLI, PPARGC1A, PPDPF, PPFIBP2, PPIC, PPP1R13B, PPP1R14C, PRDX5, PRKX, PRPSAP1,
PRR15L, PTH, PTPRM, PTRHD1, QTRT1, RAB11B, RAB34, RAB36, RAP1GAP, RBPMS, RCBTB1, RGL3, RGS5, RHBDD1, RIOX2, RNF170, RRAGD, RRBP1, RTL8A, RUSF1, RXYLT1, RYK, SACM1L, SCAMP4, SCYL1,
SDC2, SDHD, SELENOF, SELENON, SFRP2, SH3BGRL2, SLC12A8, SLC1A1, SLC20A2, SLC25A15, SLC25A42, SLC26A4, SLC26A7, SLC2A4RG, SLC35A2, SLC35D2, SLC4A11, SLC5A3, SLC5A5, SLK, SMAD6, SMARCA1, SMC5, SMOC2, SNHG14,
SNX4, SNX5, SOD3, SORBS2, SORBS3, SORD, SPG7, SPINT2, SPSB2, SSPN, SSR3, STK25, STK36, STXBP3, SULT1C2, SYPL1, TASP1, TAX1BP1, TEAD4, TEX261, TFF3, TG, TLE2, TM2D2, TM9SF1,
TMC4, TMCO4, TMEM123, TMEM125, TMEM128, TMEM129, TMEM171, TMEM184C, TMEM245, TMEM267, TMEM52, TMEM80, TMEM8B, TMF1, TMT1A, TNFRSF11B, TOB2, TPGS1, TPMT, TPO, TPT1P8, TRIM45, TRIP6, TSC2, TSHR,
TSPAN12, TUBD1, TWF1, TXNDC15, TXNL1, UBE3A, UBXN6, UFL1, UNC119B, USP40, UST, UTP14C, VEGFA, VEGFB, VPS13D, VSIG2, WDR24, WWC2, WWOX, WWP1, YIPF2, ZBED2, ZC3H14, ZDHHC1, ZFAND2B,
ZFP36L2, ZFYVE1, ZFYVE21, ZHX1, ZMAT4, ZMYM6, ZNF140, ZNF219, ZNF432, ZNF512B, ZNF579, ZNF580, ZNF771
